Organism: Homo sapiens
Source: ChEA3 tissue library, endocrine glands
Content: genes co-expressed with the factor in samples of this tissue

Co-expressed genes (300):
KCNN2 RUNDC3B PPM1E SLC23A2 VAT1L ABCB1 ZNF275 SLC16A9 AGTR1 ASB4 ALDH3A2 ALAS1 DAAM2 KCNJ5 SH3BP5 OXR1 DNER GNS EDNRB GRAMD1B FADS2 AADAC HSD3BP2 COL6A4P1 ALDH2
PELO GASK1B RGN EPHX1 HSD3B1 KCNK2 LRRTM3 RDX SLC47A1 RGS7BP ST3GAL4 HSD3B2 TBX3 PCGF5 ELOVL5 HS6ST3 CYB5B CILK1 CREBL2 FBXL7 ATRNL1 SLC16A2 RAB30 ALPL CYP17A1
C2CD2 PRKCA MC2R SOAT1 NCAM2 PCDH15 GNAI1 NKAIN1 NUDT4 HAO2 DDR2 RNF150 LEF1 PLCL2 ANTXR1 ADIPOR2 ITFG1 NLK ASTN1 SEZ6L CYP11B1 ST8SIA3 PAK5 CNTN1 MCFD2
SORCS3 SERPINA5 NXPH1 COBLL1 ITGA8 NPTX2 ATP4A GAPDHP74 DUSP16 MOXD1 HSD17B11 ACBD5 HSD3BP1 ARFGAP3 GOLM1 NEUROD4 CHGB LDAH SLC18A1 RBBP7 CARTPT NDRG4 SCD5 MRAP2 SLC1A4
NRCAM PEG3 GCOM1 ITGA1 MERTK EPB41L1 QPCT ALAD FNDC9 HMGCS1 RP1-20N18.4 CTD-2104P17.1 RP11-537H15.4 CYP21A2 KCNQ1 PPP1R17 DNAJC6 DHCR24 VCAM1 HSD17B12 SH3PXD2B CLCN3 FERMT1 FAM222A REPS2
TGFBR3 ATP2B3 AOX1 PON1 STAR HSPA9 HOXA10 HEPH DGKK SLC46A1 PDGFD ATP2B4 FHL5 RPS3AP53 MAP3K5 IREB2 TRIM24 SKAP2 PYROXD1 KLF14 USP30 KCTD3 CCN3 TCAF1 MAPK4
IL20RA PAPSS2 CYP21A1P CRHBP PTGFRN CYP19A1 VTN MGST1 AC000041.10 MAGED1 IDH1 ROBO1 ERN1 HGF SHC3 AOC3 PLB1 SLC6A2 CPEB4 HDHD2 MBNL3 AKR1B1 MYZAP STEAP4 CD46
PIRT KLHL4 NR5A1 CYP11B2 MAOB ACACA MRAS ADRA2B BABAM2 ZMYM3 PRKACA HADHB PDE8A TPP1 DDB1 COL15A1 TSPAN12 DELE1 RANBP10 RPRD1A GRID2 SEC14L1 RAPGEF4 PEBP1 GATA6
HSPD1 MBTPS2 CLVS2 KCNK9 RNF144A RWDD4 AS3MT SEMA6A PON2 FBLN5 PRKAR2B MYO7A NBPF1 NTN4 C7 SMIM10L1 NTSR2 ZFHX4 DLD KCNK3 MAP2K4 GPAM BMPR2 HSDL2 CCDC177
PEG10 ACADSB JADE3 PGRMC1 SLC35F5 FMO1 FOSL2 ABCB4 PLBD2 HTR2B ZSWIM5 ATRN NAP1L5 ACAT1 CERS2 ARHGEF40 VSTM2A RMDN2 SLC2A13 RORA ASB7 FBXO9 SLC26A2 EVX1 MAP3K15
RP11-411G2.1 ENPP3 IGSF11 ANKRD46 AMIGO1 CERT1 LRRC8B TMOD1 GRSF1 ALKAL2 SLC12A1 PLD1 HS6ST1 DPP10 RHOT1 BTBD3 TBC1D4 CHRNA3 COQ8A PGM5 SUCLG2 SLC51B FDX1 SLC8A1 DEXI
BST2 PTPN20 DCTN4 BRPF3 CIDEB RP11-3B12.4 ASAH2 INSM1 HOXB5 WASF3 NADK PHACTR2 LRRC4 MAPK8IP1 PACSIN2 MLEC ARL2BP MMUT TMEM63C CBLN4 GNG2 IFIT1 OSBP GRIA2 ZNF189

Transcription factor: JAZF1 (JAZF zinc finger 1)
